regulation of protein catabolic process
Nakaseomyces glabratus CBS 138, Gene Ontology annotations

Any process that modulates the frequency, rate or extent of the chemical reactions and pathways resulting in the breakdown of a protein by the destruction of the native, active configuration, with or without the hydrolysis of peptide bonds.

Identifier: GO:0042176
Synonyms: regulation of cellular protein breakdown; regulation of cellular protein catabolic process; regulation of cellular protein catabolism; regulation of cellular protein degradation; regulation of protein breakdown; regulation of protein catabolism
Parent terms: is a regulation of catabolic process; is a regulation of protein metabolic process
Regulates: regulates protein catabolic process
Child terms with annotated genes: negative regulation of protein catabolic process (1); positive regulation of protein catabolic process (4); regulation of proteasomal protein catabolic process (4); regulation of ubiquitin-dependent protein catabolic process (4)
Aspect: biological process
Evidence codes: IEA electronic annotation

Genes annotated directly (3):
- CAGL0I08239g: acts upstream of or within, IEA
- CAGL0J00605g: acts upstream of or within, IEA
- CAGL0M12859g: acts upstream of or within, IEA

Further genes annotated to more specific terms (4):
- CAGL0H07535g
- CAGL0J08822g
- CAGL0F00495g
- CAGL0J02816g
